microRNA set: CYP2C19
Species: Homo sapiens
Database: miEAA, miRTarBase mature

microRNAs (33):
hsa-miR-10b-3p, hsa-miR-1270, hsa-miR-145-5p, hsa-miR-25-3p, hsa-miR-29a-3p, hsa-miR-3157-3p, hsa-miR-3180-5p, hsa-miR-32-5p, hsa-miR-363-3p, hsa-miR-367-3p, hsa-miR-3689d, hsa-miR-3912-5p, hsa-miR-4325, hsa-miR-4537, hsa-miR-455-3p, hsa-miR-4683, hsa-miR-5186, hsa-miR-5195-3p, hsa-miR-6134, hsa-miR-620, hsa-miR-6499-3p, hsa-miR-6516-5p, hsa-miR-665, hsa-miR-6780b-3p, hsa-miR-6851-5p,
hsa-miR-6880-5p, hsa-miR-6886-3p, hsa-miR-767-5p, hsa-miR-7703, hsa-miR-874-3p, hsa-miR-92a-3p, hsa-miR-92b-3p, hsa-miR-938
